Insulin Measurement
Homo sapiens, Harmonizome dataset DisGeNET Gene-Phenotype Associations

Link: https://www.disgenet.org/browser/0/1/0/C0202098
Set type: phenotype
Association: gene-phenotype associations curated from genetic association studies
Measurement: genetic association by data aggregation from genome-wide association and other genetic association studies

Genes (15):
ARAP1, CDKAL1, GIPR, GRB10, KANK1, MADD, MTNR1B, PANK1, PCSK1, SASH1, SGSM2, SLC30A8, SNX7, TBC1D30, TCF7L2
